# organelle localization by membrane tethering

Organism: Saccharomyces cerevisiae S288C
Source: Gene Ontology annotations
Aspect: biological process
Evidence codes: IDA direct assay

The process by which an organelle membrane interacts with another membrane via molecular tethers that physically bridge the two membranes and attach them to each other.

Genes annotated directly (1):
- CNM1 (Cnm1p): involved in, IDA PMID:34694322

Further genes annotated to more specific terms (3):
VAC8, NVJ1, PEX30

Identifier: GO:0140056
Parent terms: is a membrane docking; is a organelle localization
Child terms with annotated genes: nucleus-vacuole junction assembly (3)
